Macaque simian foamy virus Pol (gene: pol)
Homo sapiens, Enrichr library Virus-Host PPI P-HIPSTer 2020

Set type: human proteins that interact, or are predicted to interact, with a virus or viral protein
Resource: http://phipster.org/

Genes (132):
ABI1, ABI3, AHCY, ANTXRL, APP, ARHGEF37, ARRB2, ARTN, ATM, B2M, BAG3, BAG6, BCAR1, BRCA1, BRD4, CBX5, CCNT1, CD2AP, CD8A, CDK12, CDK2, COPB1, CTNNB1, CUL1, CUL3,
CYLD, DGKD, DIAPH1, DNAL4, DOCK1, DYNLL1, DYNLL2, EGFR, ELAVL1, EP300, EP400, ERVK-10, ERVK-11, ERVK-18, ERVK-19, ERVK-25, ERVK-6, ERVK-7, ERVK-8, ESPN, ESR1, EVL, EZR, FASLG, FMNL1,
FN1, FYN, GAB1, GAB2, GAB3, GAB4, GIN1, GRAPL, GRB2, GSK3B, HCK, HERVK_113, HOXD8, HSP90AB1, HSPA4, HTT, ILK, IRS2, IRS4, ITCH, KMT2B, KRABD2, LCK, LCP2, LILRB1,
LILRB2, LMTK3, LYN, MMS19, MNMIP1, MSN, MYC, NCK1, NCKIPSD, NDUFA9, NPM1, PCLO, PFAS, PML, PSMD1, PSMD4, RAD23B, RBM27, RPS4X, SCAND3, SEC23A, SFN, SH3RF3, SH3YL1, SIRT1,
SRC, SRPK2, STAC2, STAT1, STAT3, STMN4, SUMO2, SYVN1, TARS1, TERF1, TERF2, TP53, TRIB3, TRIM28, U2AF2, UBC, UBD, VARS1, VAV1, VCAM1, VCP, WAS, WASF1, WT1, YWHAB,
YWHAE, YWHAG, YWHAH, YWHAQ, YWHAZ, ZIC5, ZNF526
